Gene list: hsa-miR-613
Species: Homo sapiens
Database: Harmonizome dataset TargetScan Predicted Nonconserved microRNA Targets
Description: microRNA 613. microRNAs (miRNAs) are short (20-24 nt) non-coding RNAs that are involved in post-transcriptional regulation of gene expression in multicellular organisms by affecting both the stability and translation of mRNAs. miRNAs are transcribed by RNA polymerase II as part of capped and polyadenylated primary transcripts (pri-miRNAs) that can be either protein-coding or non-coding. The primary transcript is cleaved by the Drosha ribonuclease III enzyme to produce an approximately 70-nt stem-loop precursor miRNA (pre-miRNA), which is further cleaved by the cytoplasmic Dicer ribonuclease to generate the mature miRNA and antisense miRNA star (miRNA*) products. The mature miRNA is incorporated into a RNA-induced silencing complex (RISC), which recognizes target mRNAs through imperfect base pairing with the miRNA and most commonly results in translational inhibition or destabilization of the target mRNA. The RefSeq represents the predicted microRNA stem-loop. [provided by RefSeq, Sep 2009] (NCBI Entrez Gene Database, 693198)
Link: http://www.targetscan.org/cgi-bin/targetscan/vert_70/targetscan.cgi?mirg=hsa-miR-613
Set type: microRNA
Association: target gene-microRNA associations predicted using nonconserved miRNA seed sequences
Measurement: association by computational motif search

Genes (287):
EBPL, TAF1B, RTN4IP1, IFT52, SNRPC, SUSD1, IMPACT, INTS6, TRIM39-RPP21, SHB, ARPC3, SANBR, ORC6, WWC1, PASK, SLCO1B1, KCNMB2, FBXL9P, CCDC170, CCDC146, CCL2, RPP21, LAMP2, PCDHB13, LIPI,
TM4SF1, TMEM232, ZNF250, FPGT, PARP11, BBIP1, MC2R, CWC15, PIKFYVE, IKBKB, INMT, SAMSN1, ZNF407, PI15, ZNF365, ZCCHC8, RAD54B, CYP4B1, SLC25A53, FAIM, MED31, CRYM, PTPRF, FSIP1, YTHDC1,
FBLN2, MCAT, ENGASE, DCP2, DRD1, LHX9, LINC02872, SH2D4A, MRO, ASRGL1, KLK13, ANXA13, DGKH, TPD52L3, PHAX, DDX18, UNC119B, SACK1A, MPEG1, BCL2L11, MMD2, LMNTD1, IFI44L, GPRC6A, FUT3,
SLC35G1, DDX55, ODF2L, CSTA, WEE1, EVA1C, MICB, TARS3, ZIK1, PRSS21, ZNF547, CLN5, ANKRD13C-DT, POLR2K, TMEM260, TENT5D, OAS2, C5orf22, MARCHF2, SLC46A3, FEZF1, RGS7, CHSY1, AXL, ABCB7,
MAP2, OAT, MERTK, KNDC1, GSAP, KANK3, KMT5B, WDFY1, ZNF582, SLC44A1, RNF8, DBT, PFDN1, MEA1, ZSCAN12, ZNF578, ARHGAP20, ZNF586, SAMTOR, HSD17B11, CXCR4, CD244, TDP1, SLAMF8, TBC1D10A,
TFEC, COMMD8, PABPC1L2A, ARHGAP18, MAPK10, KBTBD3, S100A7A, CDKL3, HPS4, GMNC, DGKB, JPH2, CYB561D1, NBPF4, GIMAP6, ZNF185, ZNF43, ABCC5, PGM2, C1GALT1, VSIG1, LIX1, FBXO9, XAF1, NR3C1,
SLC25A19, GYPE, TIPE2, EIF2S3, CCDC191, SHANK2, CEP112, PDCD2, CXCR2, MMRN1, CAVIN2, CROT, FOXD4L4, FOXD4L5, YWHAH-AS1, ZNF280D, SLC6A20, SYT15, EMILIN3, SFRP2, ANKMY2, BHLHE22, DNAL1, LILRA6, HHLA2,
PCARE, ATAD3C, PDS5A, PTGIR, IDH3A, TBC1D8B, CRTAP, C3orf80, VCF2, TVP23B, KRT77, HIGD1A, SLC16A10, ZDHHC15, PARN, NEDD9, SLC9A8, MPLKIP, SLAIN2, ADCY1, TTR, TET3, SH2D1B, SYAP1, AADACL3,
PDK3, RNF135, ZNF260, BRF2, MT1H, NOTCH2, HOXB9, TRMT5, YRDC, TBC1D9, KLB, HORMAD2, CRTAC1, SOX5, PABPC1L2B, CYP4X1, CNBP, TMEM35B, RNF167, SHLD2, HECTD4, GALNT15, GCSAML, NETO2, HCAR1,
ZNF236, IL3, TRPC5, TSEN2, AXDND1, CARMIL1, WFDC1, RUMY4, AGPAT1, GABRA3, TMEM132D, PGM5, EBAG9, SHPK, HIGD1B, ABHD3, RUMY2, RUMY1, CTCFL, TPH2, SHTN1, AGTR1, NPAS2, EPPIN, PABIR3,
TGFBR1, HEMK2, KLHDC7A, NECAP2, PPP1R9A, MT1F, PAQR5, CYP11B1, CCDC59, FOXP1, DAZ2, SERPINB8, TMEM68, AP1S3, TSLP, DAZ3, RTCB, ZNF264, ZNF226, REG4, VMP1, RHPN2, DAZ1, OTUB2, MT1G,
ILDR2, SSUH2, SPIDR, PTPN2, EMP1, TEX35, DLD, DAZ4, PTP4A2, AMACR, SH3BGRL, EPHB1
